# Galactosylceramide (d18:1/12:0)

Organism: Homo sapiens
Source: Harmonizome dataset HMDB Metabolites of Enzymes
Set type: metabolite
Association: protein-metabolite associations by manual literature curation
Measurement: association by literature curation

Genes (60):
PIGC, ENPP7, PIGN, KLRB1, GLTP, PIGG, CD1A, ACER1, PIGF, PLEKHA8P1, CD1B, PIGM, PIGW, PIGA, PLEKHA8, PIGX, GBA2, PIGS, LBP, CERS1, CPTP, PIGY, CD1C, GBA1, PIGQ,
PIGP, GBGT1, B3GALT5, SMPD1, SMPD3, CD1D, CERT1, B3GNT5, CD1E, SMPD2, UGCG, ASAH2B, PIGB, CERS5, ABCA7, PIGT, ASAH1, PIGV, ACER2, PIGK, ASAH2, PIGH, GALC, NPC2, GM2A,
SMPD4, PIGO, GAL3ST1, PIGZ, A4GALT, B4GALT6, GLTPD2, GPAA1, PIGU, PIGL

Link: http://www.hmdb.ca/metabolites/HMDB12320
